Organism: Bos taurus
Source: Gene Ontology annotations
Aspect: molecular function
Further genes annotated only to more specific terms: 687
Evidence codes: IEA electronic annotation; ISS sequence or structural similarity

Genes annotated directly (1):
- ALPL (alkaline phosphatase, biomineralization associated): enables, ISS

Genes annotated directly: enables, IEA (13):
DCTPP1 ENPP3 ENTPD1 ENTPD2 ENTPD3 ENTPD8 NUDT10 NUDT12 NUDT3 NUDT4 PHOSPHO1 PPA1 PRUNE1

GO term: pyrophosphatase activity
Catalysis of the hydrolysis of a pyrophosphate bond (diphosphate bond) between two phosphate groups.
Identifier: GO:0016462
Parent terms: is a hydrolase activity, acting on acid anhydrides, in phosphorus-containing anhydrides
Child terms with annotated genes: endopolyphosphatase activity (1); diacylglycerol diphosphate phosphatase activity (3); acylphosphatase activity (2); apyrase activity (4); exopolyphosphatase activity (1); inorganic diphosphate phosphatase activity (4); dinucleotide phosphatase activity (7); diphosphoinositol-polyphosphate diphosphatase activity (3); UDP-sugar diphosphatase activity (2); bis(5'-nucleosyl)-tetraphosphatase activity (2); coenzyme A diphosphatase activity (5); nucleoside diphosphate phosphatase activity (14); ribonucleoside triphosphate phosphatase activity (642); ADP-sugar pyrophosphatase activity (2); DNA 5'-adenosine monophosphate hydrolase activity (1); mRNA 5'-diphosphatase activity (1); bis(5'-adenosyl)-hexaphosphatase activity (1); bis(5'-adenosyl)-pentaphosphatase activity (1); nucleoside triphosphate diphosphatase activity (12); adenosine-tetraphosphatase activity (1); ADP-ribose diphosphatase activity (4); bis(5'-adenosyl)-triphosphatase activity (3); CDP-glycerol diphosphatase activity (1); thiamine triphosphate phosphatase activity (1); inorganic triphosphate phosphatase activity (2); GDP-mannose hydrolase activity (1); isoprenoid diphosphate phosphatase activity (3); RNA NAD-cap (NMN-forming) hydrolase activity (1); DNA-3'-diphospho-5'-guanosine diphosphatase activity (1); mRNA 5'-triphosphate monophosphatase activity (1); 5'-(N(7)-methyl 5'-triphosphoguanosine)-[mRNA] diphosphatase activity (2); 5'-(N(7)-methylguanosine 5'-triphospho)-[mRNA] hydrolase activity (6)
